Organism: Rattus norvegicus
Source: Rat Genome Database disease ontology annotations
Evidence codes: ISO sequence orthology

Genes annotated directly (1):
- Nefl (neurofilament light chain): ISO from CTD; ISO from OMIM; ISO from ClinVar PMID:12477167

Disease: Charcot-Marie-Tooth disease type 1F
A Charcot-Marie-Tooth disease type 1 that has material basis in mutation in the NEFL gene.
Identifier: DOID:0110149
Synonyms: Charcot-Marie-Tooth disease, demyelinating, type 1F; Charcot-Marie-Tooth neuropathy, type 1F; CMT 1F; CMT1F
Parent terms: is a Charcot-Marie-Tooth disease type 1; is a autosomal dominant disease; is a autosomal recessive disease
